Relations of Homo sapiens PON2 in curated interaction databases, through Pathway Commons

PON2 interacts with A4GNT (BioGRID) [PMID 33961781]; ABCA2 (IntAct/BioGRID) [PMID 26186194, 28514442, 33961781]; ADAM30 (BioGRID) [PMID 33961781]; ADCK2 (IntAct/BioGRID) [PMID 32707033]; ADRB2 (BioGRID) [PMID 23798571]; AHCY (IntAct) [PMID 28877994]; ALKAL2 (BioGRID) [PMID 33961781]; AMIGO1 (IntAct/BioGRID) [PMID 26186194, 28514442]; ANKRD46 (BioGRID) [PMID 33961781]; ARSK (IntAct/BioGRID) [PMID 26186194, 28514442, 33961781]; ART5 (IntAct/BioGRID) [PMID 28514442, 33961781]; ASIC4 (BioGRID) [PMID 33961781]; ATP2A2 (BioGRID) [PMID 31536960]; ATP6AP2 (IntAct/BioGRID) [PMID 26496610]; ATP6V1A (BioGRID) [PMID 31536960]; B3GNT2 (IntAct/BioGRID) [PMID 26186194, 28514442, 33961781]; B3GNT3 (BioGRID) [PMID 33961781]; B3GNT7 (BioGRID) [PMID 33961781]; B4GALT1 (BioGRID) [PMID 26186194]; B4GALT3 (BioGRID) [PMID 26186194]; BCAR1 (BioGRID) [PMID 33001583]; BCKDHB (BioGRID) [PMID 31536960]; BMP1 (BioGRID) [PMID 33961781]; BPNT2 (BioGRID) [PMID 26186194, 33961781]; C1QL4 (IntAct/BioGRID) [PMID 26186194, 28514442, 33961781].
PON2 interacts with C9orf78 (BioGRID) [PMID 35241646]; CA14 (BioGRID) [PMID 33961781]; CACHD1 (BioGRID) [PMID 33961781]; CACNA2D1 (BioGRID) [PMID 26186194]; CACNA2D2 (IntAct/BioGRID) [PMID 26186194, 28514442, 33961781]; CAMK2D (IntAct/BioGRID) [PMID 32707033]; CAMK2G (IntAct/BioGRID) [PMID 32707033]; CANX (IntAct/BioGRID) [PMID 29568061, 35271311]; CAVIN1 (BioGRID) [PMID 31536960]; CCDC47 (BioGRID) [PMID 35271311]; CCNF (BioGRID) [PMID 36114006]; CD1A (BioGRID) [PMID 33961781]; CDC6 (IntAct/BioGRID) [PMID 26186194, 28514442]; CDHR4 (BioGRID) [PMID 33961781]; CHST10 (IntAct/BioGRID) [PMID 26186194, 28514442, 33961781]; CHST12 (IntAct/BioGRID) [PMID 26186194, 28514442, 33961781]; CHST14 (BioGRID) [PMID 33961781]; CHST8 (BioGRID) [PMID 33961781]; CHSY1 (BioGRID) [PMID 26186194]; CLEC14A (BioGRID) [PMID 23979707]; CLEC2B (BioGRID) [PMID 33961781]; CLEC2D (BioGRID) [PMID 33961781]; CMA1 (BioGRID) [PMID 33961781]; CNNM1 (IntAct/BioGRID) [PMID 28514442, 33961781]; CNTNAP3B (IntAct/BioGRID) [PMID 28514442].
PON2 interacts with COMT (BioGRID) [PMID 31536960]; CTSF (IntAct/BioGRID) [PMID 26186194, 28514442, 33961781]; CTSL (BioGRID) [PMID 34709727]; CTSS (BioGRID) [PMID 34709727]; CTTN (IntAct) [PMID 28877994]; CUL3 (IntAct/BioGRID) [PMID 21145461]; CYC1 (BioGRID) [PMID 31536960]; DNAJC3 (BioGRID) [PMID 33957083]; DNASE2B (IntAct/BioGRID) [PMID 28514442, 33961781]; DUSP9 (BioGRID) [PMID 28675297]; ECH1 (IntAct) [PMID 29426014]; EGFR (IntAct/BioGRID) [PMID 24797263, 26186194, 28514442, 33961781]; EMC1 (BioGRID) [PMID 33961781]; ENPP1 (IntAct/BioGRID) [PMID 26186194, 28514442]; ENTPD6 (IntAct/BioGRID) [PMID 26186194, 28514442, 33961781]; ERBB3 (IntAct/BioGRID) [PMID 24189400]; EXTL3 (BioGRID) [PMID 33961781]; FBXO6 (BioGRID) [PMID 22268729, 32409323]; FLT3 (IntAct/BioGRID) [PMID 32707033]; FURIN (BioGRID) [PMID 34709727]; GPAT2 (BioGRID) [PMID 33961781]; GPATCH8 (IntAct/BioGRID) [PMID 26496610]; GRB2 (IntAct/BioGRID) [PMID 21988832]; GZMH (BioGRID) [PMID 33961781]; HK1 (BioGRID) [PMID 31536960].
PON2 interacts with HLA-C (BioGRID) [PMID 33961781]; HLA-DQA1 (BioGRID) [PMID 33961781]; HLA-DQB1 (BioGRID) [PMID 33961781]; HLA-DRB1 (BioGRID) [PMID 33961781]; HLA-G (BioGRID) [PMID 33961781]; HNRNPL (BioGRID) [PMID 28611215]; HS2ST1 (BioGRID) [PMID 33961781]; HS6ST2 (BioGRID) [PMID 33961781]; HSPA5 (IntAct/BioGRID) [PMID 26186194, 28514442, 33961781]; HTR2A (IntAct/DIP/HPRD) [PMID 16537434]; HYAL2 (IntAct/BioGRID) [PMID 26186194, 28514442, 33961781]; INSR (IntAct/BioGRID) [PMID 26186194, 28514442, 33961781]; ISLR (BioGRID) [PMID 33961781]; ITGA4 (IntAct/BioGRID) [PMID 26186194, 28514442, 33961781]; ITGA6 (IntAct/BioGRID) [PMID 26186194, 28514442, 33961781]; KLK15 (BioGRID) [PMID 33961781]; KLK5 (BioGRID) [PMID 33961781]; KLRB1 (BioGRID) [PMID 33961781]; KLRC1 (BioGRID) [PMID 33961781]; KLRC2 (BioGRID) [PMID 33961781]; LAMB3 (BioGRID) [PMID 33961781]; LINGO1 (IntAct/BioGRID) [PMID 26186194, 28514442, 33961781]; LMLN (IntAct/BioGRID) [PMID 26186194, 28514442, 33961781]; LONP1 (BioGRID) [PMID 31536960]; LRFN3 (BioGRID) [PMID 26186194, 33961781].
PON2 interacts with LRIG1 (IntAct/BioGRID) [PMID 26186194, 28514442, 33961781]; LRIG2 (IntAct/BioGRID) [PMID 26186194, 28514442, 33961781]; LRP11 (IntAct/BioGRID) [PMID 26186194, 28514442, 33961781]; LRPPRC (BioGRID) [PMID 31536960]; LRRC59 (BioGRID) [PMID 34079125]; M6PR (BioGRID) [PMID 26186194]; MAD2L2 (IntAct/BioGRID) [PMID 29656893, 30022168]; MAGEA10 (IntAct/BioGRID) [PMID 26496610]; MAP1LC3B (BioGRID) [PMID 33545068]; MARCHF4 (BioGRID) [PMID 32614325]; MOXD1 (IntAct/BioGRID) [PMID 26186194, 28514442]; MR1 (BioGRID) [PMID 26186194, 33961781]; NAPA (IntAct) [PMID 28877994]; NAPG (IntAct) [PMID 28877994]; NAXD (BioGRID) [PMID 33961781]; NDUFA9 (BioGRID) [PMID 31536960]; NDUFS1 (BioGRID) [PMID 31536960]; NDUFS3 (BioGRID) [PMID 31536960]; NDUFV1 (BioGRID) [PMID 31536960]; NETO2 (IntAct/BioGRID) [PMID 26186194, 28514442, 33961781]; NNT (BioGRID) [PMID 31536960]; NPC1 (BioGRID) [PMID 33144569, 33961781]; NR3C1 (BioGRID) [PMID 31182584]; NUP35 (BioGRID) [PMID 32344865]; NXPH4 (BioGRID) [PMID 26186194, 33961781].
PON2 interacts with P2RY6 (IntAct/BioGRID) [PMID 30833792]; P4HA1 (BioGRID) [PMID 31536960]; PCDH20 (BioGRID) [PMID 33961781]; PCNT (IntAct/BioGRID) [PMID 26496610]; PGAP1 (BioGRID) [PMID 26186194]; PHGDH (IntAct) [PMID 28877994]; PLEKHA4 (BioGRID) [PMID 31091453]; PLEKHA7 (IntAct) [PMID 28877994]; POGLUT1 (IntAct/BioGRID) [PMID 26186194, 28514442, 33961781]; POMGNT2 (IntAct/BioGRID) [PMID 26186194, 28514442, 33961781]; POMK (IntAct/BioGRID) [PMID 32707033]; POMT2 (IntAct/BioGRID) [PMID 26186194, 28514442, 33961781]; POR (BioGRID) [PMID 31536960]; PPP2R5D (IntAct/BioGRID) [PMID 26186194, 28514442]; PRELP (BioGRID) [PMID 33961781]; PRG2 (BioGRID) [PMID 33961781]; PTP4A2 (IntAct/BioGRID) [PMID 26186194, 28514442]; RAC1 (BioGRID) [PMID 31871319]; RAP1A (BioGRID) [PMID 22939629]; RDH11 (BioGRID) [PMID 26186194]; RER1 (BioGRID) [PMID 35271311]; RHOA (BioGRID) [PMID 22939629]; RLN1 (BioGRID) [PMID 33961781]; RNF128 (BioGRID) [PMID 32614325]; RNF130 (IntAct/BioGRID) [PMID 26186194, 28514442, 33961781].
PON2 interacts with RNF167 (BioGRID) [PMID 26186194, 33961781]; RNF170 (BioGRID) [PMID 26186194]; RPN1 (IntAct) [PMID 28877994]; RPRD1B (IntAct) [PMID 28877994]; RPSA (IntAct) [PMID 28877994]; RRBP1 (IntAct) [PMID 28877994]; RSPRY1 (IntAct) [PMID 28877994]; RUVBL2 (BioGRID) [PMID 17353931]; SAFB (IntAct) [PMID 28877994]; SAR1B (BioGRID) [PMID 26186194]; SCARB1 (IntAct/BioGRID) [PMID 26186194, 28514442]; SCNN1A (BioGRID) [PMID 33961781]; SDC4 (IntAct) [PMID 28877994]; SEC13 (IntAct) [PMID 28877994]; SEC23A (IntAct) [PMID 28877994]; SEC23B (IntAct) [PMID 28877994]; SEC24C (IntAct) [PMID 28877994]; SEH1L (IntAct) [PMID 28877994]; SEMA7A (IntAct) [PMID 28877994]; SEPHS1 (IntAct) [PMID 28877994]; SEPTIN2 (IntAct) [PMID 28877994]; SEPTIN7 (IntAct) [PMID 28877994]; SERPINH1 (IntAct) [PMID 28877994]; SET (IntAct) [PMID 28877994]; SETD1A (IntAct) [PMID 28877994].
PON2 interacts with SF1 (IntAct) [PMID 28877994]; SFPQ (IntAct) [PMID 28877994]; SFTPC (BioGRID) [PMID 33961781]; SGF29 (IntAct) [PMID 28877994]; SGTA (IntAct) [PMID 28877994]; SH2D3C (IntAct/BioGRID) [PMID 31980649]; SH3GL1 (IntAct) [PMID 28877994]; SH3KBP1 (IntAct) [PMID 28877994]; SHKBP1 (IntAct) [PMID 28877994]; SIL1 (IntAct/BioGRID) [PMID 26186194, 28514442, 33961781]; SIPA1L3 (IntAct) [PMID 28877994]; SLBP (IntAct) [PMID 28877994]; SLC15A3 (IntAct/BioGRID) [PMID 30833792]; SLC39A11 (IntAct/BioGRID) [PMID 26186194, 28514442, 33961781]; SLCO1A2 (BioGRID) [PMID 33961781]; SMN1 (IntAct) [PMID 28877994]; SMN2 (IntAct) [PMID 28877994]; SMOC1 (IntAct/BioGRID) [PMID 26186194, 28514442]; SMTN (IntAct) [PMID 28877994]; SNRNP70 (IntAct) [PMID 28877994]; SNW1 (IntAct) [PMID 28877994]; SNX9 (IntAct) [PMID 28877994]; SORBS1 (IntAct) [PMID 28877994]; SORBS2 (IntAct) [PMID 28877994]; SPINT1 (IntAct) [PMID 28877994].
PON2 interacts with SPPL2B (IntAct/BioGRID) [PMID 26186194, 28514442, 33961781]; SPRTN (BioGRID) [PMID 33567341]; SPTAN1 (IntAct) [PMID 28877994]; SPTBN1 (IntAct) [PMID 28877994]; SQSTM1 (IntAct) [PMID 28877994]; SRC (IntAct) [PMID 28877994]; SRRM2 (IntAct) [PMID 28877994]; SRRT (IntAct) [PMID 28877994]; SSR1 (IntAct) [PMID 28877994]; ST3GAL4 (BioGRID) [PMID 33961781]; ST3GAL5 (BioGRID) [PMID 33961781]; ST3GAL6 (IntAct/BioGRID) [PMID 26186194, 28514442, 33961781]; ST6GALNAC3 (IntAct/BioGRID) [PMID 26186194, 28514442, 33961781]; ST8SIA4 (IntAct/BioGRID) [PMID 28514442, 33961781]; ST8SIA5 (BioGRID) [PMID 33961781]; STOM (BioGRID) [PMID 22939629]; STOML2 (IntAct) [PMID 28877994]; STON2 (IntAct) [PMID 28877994]; STRN3 (IntAct/BioGRID) [PMID 26496610]; SULF2 (IntAct/BioGRID) [PMID 26186194, 28514442, 33961781]; TAFAZZIN (BioGRID) [PMID 33961781]; TCF3 (BioGRID) [PMID 22354994]; TGFB1 (BioGRID) [PMID 33961781]; TGOLN2 (BioGRID) [PMID 35696571]; TM2D3 (BioGRID) [PMID 33961781].
PON2 interacts with TMEM106A (BioGRID) [PMID 33961781]; TMEM106B (BioGRID) [PMID 33545068]; TMEM219 (IntAct/BioGRID) [PMID 26186194, 28514442, 33961781]; TMEM25 (BioGRID) [PMID 33961781]; TMEM30A (IntAct/BioGRID) [PMID 26186194, 28514442, 33961781]; TMPRSS11B (BioGRID) [PMID 34709727]; TMPRSS2 (BioGRID) [PMID 34709727]; TMPRSS4 (BioGRID) [PMID 34709727]; TNFSF13 (BioGRID) [PMID 33961781]; TPP1 (BioGRID) [PMID 31536960]; TRABD (BioGRID) [PMID 33961781]; TRAV20 (BioGRID) [PMID 33961781]; TRIM25 (BioGRID) [PMID 29117863]; TRIM67 (BioGRID) [PMID 36215168]; TXNDC15 (IntAct/BioGRID) [PMID 26186194, 28514442, 33961781]; UBR2 (IntAct/BioGRID) [PMID 26186194, 28514442]; UGT1A9 (BioGRID) [PMID 33961781]; UGT8 (IntAct/BioGRID) [PMID 26186194, 28514442, 33961781]; UPK2 (BioGRID) [PMID 33961781]; UQCRC1 (BioGRID) [PMID 31536960]; UQCRC2 (BioGRID) [PMID 31536960]; UST (IntAct/BioGRID) [PMID 28514442, 33961781]; UVSSA (BioGRID) [PMID 32355176]; VCP (BioGRID) [PMID 31536960]; VIRMA (BioGRID) [PMID 29507755].
PON2 interacts with ZNRF4 (BioGRID) [PMID 32614325]; ZRANB1 (BioGRID) [PMID 35944360].